Organism: Caenorhabditis elegans
Source: Alliance of Genome Resources disease annotations
Evidence codes: IEA electronic annotation

Associated genes (1):
- gsr-1 (Glutathione reductase, mitochondrial): marker via orthology, IEA based on Gsr (Rno)

Disease: hemorrhagic cystitis
A cystitis that is characterized by dysuria, hematuria and hemorrhage located in the lower urinary tract.
Identifier: DOID:0050859
Parent terms: is a cystitis
